PMC8656035-40001 2021 613 MOESM2 ESM.docx-26-PIK3C2G PIK3C2G
Homo sapiens, Enrichr library Rummagene kinases

Study: PMC8656035
Set type: gene sets mined from supplementary tables of open-access papers
Resource: https://rummagene.com/

Genes (50):
ABCC9 AMIGO2 ANKRD52 ATXN7L3B AVPR1A BAZ2A CAPS2 CCDC59 CDK4 DDX11 DDX11L8 DDX12P DNAJC22 DRC2 FMNL3 GPD1 GRIP1 HDAC7 INTS13 ITGA7 KRT4 KRT71 KRT75 KRT85 LRIG3
LRRK2 MBD6 NACA NAV3 NCKAP5L NFE2 OR6C75 PA2G4 PAN2 PRICKLE1 PRPF40B PYROXD1 RAB3IP SCAF11 SLC38A4 SLC4A8 SLCO1B1 SLCO1B3 SLCO1B7 STK38L TBK1 TIMELESS TM7SF3 TROAP ZNF740
